Organism: Homo sapiens
Source: Enrichr library Elsevier Pathway Collection
Set type: genes taking part in a curated pathway
Resource: http://www.transgene.ru/disease-pathways/

Genes (19):
HDAC2, MTA1, HAT1, CHD3, SUMO1, MTA2, RBBP4, SHC1, SIN3A, MECP2, MTA3, DPEP3, TRIM28, SUMO2, RBBP7, CHD4, IKZF1, MCRS1, HDAC1

Gene list: NURD in Chromatin Remodeling
